# PMC7136968-EMMM-12-e11466-s004.xlsx-GeneSets-CAF Down - Gastric CAF Vs Gastric Fb - GSE62740

Organism: Homo sapiens
Source: Enrichr library Rummagene signatures
Set type: gene sets mined from supplementary tables of open-access papers
Resource: https://rummagene.com/

Labelled down (87):
A1BG, A4GALT, ACAN, ACKR3, AK4, AK4P3, ANK3, AOX1, ARHGDIB, ARID5B, ATP13A3, BAMBI, BNIP3, CACNB2, CCDC3, CDA, CITED2, CITED4, CNN1, COL4A4, COL8A1, CPVL, CTSC, CYBA, CYTL1,
DCBLD2, DDAH1, DUSP1, EBF1, ENG, EPB41L1, F3, FAM107B, FILIP1L, GMFG, HMGA1, HSBP1L1, ICAM2, IER3, IL4R, IL7R, ITM2A, LOXL3, LRRC32, MAP2K3, MEDAG, MTCH1, MYO1D, NDRG1, NEFL,
NFIL3, NPAS1, NPPB, NUAK2, OASL, ODC1, OR4C11, OR6C75, PCDHB2, PDRG1, PLAC9, PMAIP1, PPIF, PPP1R3C, PRPS1, PRUNE2, RCAN1, RPSA, RPSA2, RTN1, SAR1A, SHISA3, SIVA1, SLC24A2, SNRPB,
SOD2, SRGN, TBX2, TFPI, TFPI2, TM4SF1, TMEM204, TMEM98, TNFAIP2, TNIP1, UGCG, ZNF428

Study: PMC7136968, GSE62740
